Disease: Abnormal carotid artery morphology
Species: Homo sapiens
Database: DisGeNET, all sources
UMLS: C4025211
Class: Anatomical Abnormality

Score 0.1 to 0.3 (32):
ATP7A, BRCA1, BRCA2, ELN, ERCC4, FANCA, FANCC, FANCD2, FANCE, FANCB, FANCF, FANCG, GTF2I, LIMK1, RAD51, RAD51C, RFC2, CLIP2, XRCC2, BAZ1B, GTF2IRD1, MAD2L2, TBL2, UBE2T, FANCL,
RFWD3, FANCI, FANCM, PALB2, SLC2A10, BRIP1, SLX4
